Striatum-specific G-protein coupled receptor (GPR88)
Therapeutic Target Database, literature-reported target

Gene: GPR88
Synonyms: STRG; Probable G-protein coupled receptor 88
Function: Probable G-protein coupled receptor implicated in a large repertoire of behavioral responses that engage motor activities, spatial learning, and emotional processing. May play a role in the regulation of cognitive and motor function.

Drugs by highest clinical status
Investigative: PMID24793972C2 (agonist)
